# amoxapine

Organism: Homo sapiens
Source: DrugCentral

Targets (30):
- HTR2B (5-hydroxytryptamine receptor 2B): pKi 8.182; gpcr
- GABRG2 (gamma-aminobutyric acid type A receptor subunit gamma2): ion channel
- DRD4 (dopamine receptor D4): antagonist; pKi 7.47; gpcr
- ABCB1 (ATP binding cassette subfamily B member 1): transporter
- CHRM1 (cholinergic receptor muscarinic 1): pKi 6.542; gpcr
- CHRM5 (cholinergic receptor muscarinic 5): pKi 6.211; gpcr
- DRD2 (dopamine receptor D2): pKi 7.796; gpcr
- HTR7 (5-hydroxytryptamine receptor 7): pKi 6.3; gpcr
- SLC6A5 (solute carrier family 6 member 5): pIC50 4.036; transporter
- CYP2D6 (cytochrome P450 family 2 subfamily D member 6 (gene/pseudogene)): pIC50 5; enzyme
- SLC6A4 (solute carrier family 6 member 4): inhibitor; mechanism of action; pIC50 7.469; transporter
- HTR3A (5-hydroxytryptamine receptor 3A): pKi 6.57; ion channel
- HTR6 (5-hydroxytryptamine receptor 6): antagonist; pKi 7.3; gpcr
- GABRB2 (gamma-aminobutyric acid type A receptor subunit beta2): ion channel
- HTR2C (5-hydroxytryptamine receptor 2C): pKi 8.7; gpcr
- CHRM2 (cholinergic receptor muscarinic 2): pKi 6.03; gpcr
- ADRA2A (adrenoceptor alpha 2A): pKi 6.307; gpcr
- DRD1 (dopamine receptor D1): pKi 6.708; gpcr
- HTR1A (5-hydroxytryptamine receptor 1A): pKi 6.66; gpcr
- HTR2A (5-hydroxytryptamine receptor 2A): pKi 8.75; gpcr
- GABRA1 (gamma-aminobutyric acid type A receptor subunit alpha1): ion channel
- ADRA2B (adrenoceptor alpha 2B): pKi 6.593; gpcr
- ADRA1D (adrenoceptor alpha 1D): pKi 6.842; gpcr
- CHRM3 (cholinergic receptor muscarinic 3): pKi 6.423; gpcr
- SLC6A3 (solute carrier family 6 member 3): pKd 5.365; transporter
- CHRM4 (cholinergic receptor muscarinic 4): pKi 6.616; gpcr
- HRH1 (histamine receptor H1): pKi 7.959; gpcr
- DRD3 (dopamine receptor D3): pKi 7.734; gpcr
- SLC6A2 (solute carrier family 6 member 2): inhibitor; mechanism of action; pKi 7.886; transporter
- ADRA2C (adrenoceptor alpha 2C): pKi 6.336; gpcr
